# autonomic nervous system disease

Organism: Drosophila melanogaster
Source: Alliance of Genome Resources disease annotations
Evidence codes: IEA electronic annotation

A peripheral nervous system disease that is located in the autonomic nervous system.

Associated genes (1):
- Nrg (Neuroglian): implicated via orthology, IEA based on NFASC (Hsa)

Further genes annotated to more specific terms (25):
Aptx, Atx-1, Atx2, Atxn7, C15, CG31954, CG5608, CG8299, Coq2, DAT, Eaat1, Elp1, Elp3, Hsc70-3, lbe, lbl, List, Myo61F, Nup62, para, PHDP, PMCA, Tbh, Tbp, Try29F

Identifier: DOID:11465
Synonyms: ANS (autonomic nervous system) diseases; ANS Disease; ANS diseases; Autonomic Central Nervous System Diseases; Autonomic Disease; Autonomic Diseases
Parent terms: is a peripheral nervous system disease
Child terms with annotated genes: congenital central hypoventilation syndrome (5); paroxysmal extreme pain disorder (1); Primary Dysautonomias (19)
